# chloride channel inhibitor activity (GO:0019869)

Organism: Rattus norvegicus
Source: miEAA, GO Annotations indirect mature

microRNAs (6):
- rno-miR-298-5p
- rno-miR-29a-3p
- rno-miR-29b-3p
- rno-miR-497-5p
- rno-miR-29c-3p
- rno-miR-24-3p
